Organism: Mus musculus
Source: Gene Ontology annotations
Aspect: biological process
Further genes annotated only to more specific terms: 355
Evidence codes: IBA biological aspect of ancestor; IC inferred by curator; IDA direct assay; IEA electronic annotation; IMP mutant phenotype; ISO sequence orthology; ISS sequence or structural similarity

Genes annotated directly (30):
- Adam8 (a disintegrin and metallopeptidase domain 8): involved in, IDA PMID:20683884
- Akirin2 (akirin 2): involved in, IMP PMID:25107474; IBA
- Card9 (caspase recruitment domain family, member 9): acts upstream of or within, IMP PMID:17187069
- Cd74 (CD74 antigen (invariant polypeptide of major histocompatibility complex, class II antigen-associated)): involved in, IC PMID:19413900
- Cpt1a (carnitine palmitoyltransferase 1a, liver): acts upstream of or within, ISO | involved in, IEA; ISO
- Dhx9 (DExH-box helicase 9): involved in, IMP PMID:28636595
- Ereg (epiregulin): involved in, IMP PMID:16182244
- Fadd (Fas associated via death domain): involved in, IBA
- Fpr2 (formyl peptide receptor 2): involved in, ISO
- Gbp5 (guanylate binding protein 5): involved in, IMP PMID:22461501
- Havcr2 (hepatitis A virus cellular receptor 2): involved in, IMP (occurs in lung; occurs in spleen; occurs in macrophage; happens during positive regulation of defense response to bacterium) PMID:20937702
- Hmgb1 (high mobility group box 1): involved in, IMP PMID:19890330
- Hmgb2 (high mobility group box 2): involved in, IMP PMID:19890330
- Ifi35 (interferon-induced protein 35): involved in, IMP PMID:29038465; IEA; ISO
- Irf7 (interferon regulatory factor 7): involved in, IEA
- Kat5 (K(lysine) acetyltransferase 5): involved in, ISO
- Lgals9 (lectin, galactose binding, soluble 9): involved in, IMP (occurs in lung; occurs in spleen; occurs in macrophage; happens during positive regulation of defense response to bacterium) PMID:20937702; IEA
- Mif (macrophage migration inhibitory factor (glycosylation-inhibiting factor)): involved in, IMP PMID:11756671
- Mmp2 (matrix metallopeptidase 2): acts upstream of or within, IDA PMID:22509276
- Nmi (N-myc (and STAT) interactor): involved in, IMP PMID:29038465; IEA
- Nod2 (nucleotide-binding oligomerization domain containing 2): acts upstream of or within, IMP PMID:15692051 | involved in, IDA PMID:21156799
- Plscr1 (phospholipid scramblase 1): involved in, IMP PMID:15308695; IBA; ISO
- Plscr2 (phospholipid scramblase 2): involved in, IBA
- Polr3g (polymerase (RNA) III (DNA directed) polypeptide G): involved in, ISS; ISO
- Sh2d1b1 (SH2 domain containing 1B1): involved in, IDA PMID:21149608
- Srebf1 (sterol regulatory element binding transcription factor 1): involved in, IMP PMID:21531336
- Tirap (toll-interleukin 1 receptor (TIR) domain-containing adaptor protein): involved in, IMP PMID:16301656
- Trem3 (triggering receptor expressed on myeloid cells 3): involved in, IDA PMID:11754004
- Trim56 (tripartite motif-containing 56): involved in, ISO
- Xcl1 (chemokine (C motif) ligand 1): involved in, IC PMID:9029087

Genes annotated directly: involved in, IEA; ISO (4):
Ralb Riok3 Rnf185 Zdhhc4

Genes annotated directly: involved in, ISS; IEA; ISO (7):
Polr3b, Polr3c, Polr3d, Polr3f, Slc15a4, Tasl, Tlr8

GO term: positive regulation of innate immune response
Any process that activates or increases the frequency, rate or extent of the innate immune response, the organism's first line of defense against infection.
Identifier: GO:0045089
Synonyms: up regulation of innate immune response; up-regulation of innate immune response; upregulation of innate immune response
Parent terms: is a positive regulation of response to biotic stimulus; is a positive regulation of defense response; is a positive regulation of response to external stimulus; is a regulation of innate immune response; is a positive regulation of immune response
Regulates: positively regulates innate immune response
Child terms with annotated genes: activation of innate immune response (252); positive regulation of natural killer cell mediated immunity (40); positive regulation of complement activation, alternative pathway (2); positive regulation of respiratory burst involved in inflammatory response (2); positive regulation of response to type II interferon (8); positive regulation of type I interferon-mediated signaling pathway (21); positive regulation of pattern recognition receptor signaling pathway (110); positive regulation of antifungal innate immune response (3)
